GO term: monoatomic cation homeostasis
Species: Danio rerio
Database: Gene Ontology annotations
Description: Any process involved in the maintenance of an internal steady state of monoatomic cations within an organism or cell. Monatomic cations (also called simple cations) are cations consisting of exactly one atom.
Identifier: GO:0055080
Parent terms: is a monoatomic ion homeostasis
Child terms with annotated genes: regulation of pH (26); magnesium ion homeostasis (6); intracellular monoatomic cation homeostasis (108); copper ion homeostasis (2); manganese ion homeostasis (4); calcium ion homeostasis (63); potassium ion homeostasis (2); sodium ion homeostasis (3); multicellular organismal-level iron ion homeostasis (3)
Aspect: biological process
Evidence codes: IEA electronic annotation

Genes annotated directly (1):
- hamp (hepcidin antimicrobial peptide): involved in, IEA

Further genes annotated to more specific terms (130):
- tmem178a (transmembrane protein 178a)
- calhm5.1 (calcium homeostasis modulator family member 5, tandem duplicate 1)
- ca2 (carbonic anhydrase 2)
- vma22 (vacuolar ATPase assembly factor VMA22)
- slc39a8 (solute carrier family 39 member 8)
- slc30a10 (solute carrier family 30 member 10)
- slc39a9 (solute carrier family 39 member 9)
- letm1 (leucine zipper and EF-hand containing transmembrane protein 1)
- slc12a10.2 (solute carrier family 12 member 10, tandem duplicate 2)
- fthl30 (ferritin, heavy polypeptide-like 30)
- ryr2a (ryanodine receptor 2a (cardiac))
- atp7b (ATPase copper transporting beta)
- ncoa4 (nuclear receptor coactivator 4)
- sco2 (synthesis of cytochrome C oxidase 2)
- rgn (regucalcin)
- micu1 (mitochondrial calcium uptake 1)
- asph (aspartate beta-hydroxylase)
- trpc3 (transient receptor potential cation channel, subfamily C, member 3)
- slc4a4b (solute carrier family 4 member 4b)
- slc39a13 (solute carrier family 39 member 13)
- slc7a11 (solute carrier family 7 member 11)
- slc30a5 (solute carrier family 30 member 5)
- ryr3 (ryanodine receptor 3)
- casr (calcium sensing receptor)
- slc39a7 (solute carrier family 39 member 7)
- iscub (iron-sulfur cluster assembly enzyme b)
- atp2b3a (ATPase plasma membrane Ca2+ transporting 3a)
- ryr2b (ryanodine receptor 2b (cardiac))
- selenon (selenoprotein N)
- homer1b (homer scaffold protein 1b)
- slc30a1b (solute carrier family 30 member 1b)
- cnnm1 (cyclin and CBS domain divalent metal cation transport mediator 1)
- slc30a9 (solute carrier family 30 member 9)
- selenok (selenoprotein K)
- micu2 (mitochondrial calcium uptake 2)
- atp6ap1lb (ATPase H+ transporting accessory protein 1 like b)
- slc4a7 (solute carrier family 4 member 7)
- pdzd8 (PDZ domain containing 8)
- ryr1b (ryanodine receptor 1b (skeletal))
- smdt1a (single-pass membrane protein with aspartate-rich tail 1a)
- atp6v0d1 (ATPase H+ transporting V0 subunit d1)
- atp1b2a (ATPase Na+/K+ transporting subunit beta 2a)
- atp6v0a1b (ATPase H+ transporting V0 subunit a1b)
- slc39a6 (solute carrier family 39 member 6)
- cav1 (caveolin 1)
- atp6ap1b (ATPase H+ transporting accessory protein 1b)
- slc40a1 (solute carrier family 40 member 1)
- slc30a1a (solute carrier family 30 member 1a)
- fxn (frataxin)
- ryr1a (ryanodine receptor 1a (skeletal))
- edn2 (endothelin 2)
- trpc2a (transient receptor potential cation channel subfamily C member 2a)
- atp1a3a (ATPase Na+/K+ transporting subunit alpha 3a)
- tmem175 (transmembrane protein 175)
- ccdc47 (coiled-coil domain containing 47)
- slc4a3 (solute carrier family 4 member 3)
- atp2c1 (ATPase secretory pathway Ca2+ transporting 1)
- atp6ap1a (ATPase H+ transporting accessory protein 1a)
- slc39a5 (solute carrier family 39 member 5)
- snapin (SNAP associated protein)
- atp2a3 (ATPase sarcoplasmic/endoplasmic reticulum Ca2+ transporting 3)
- metap1 (methionyl aminopeptidase 1)
- smdt1b (single-pass membrane protein with aspartate-rich tail 1b)
- mcur1 (mitochondrial calcium uniporter regulator 1)
- slc30a7 (solute carrier family 30 member 7)
- slc24a4a (solute carrier family 24 member 4a)
- abcb7 (ATP binding cassette subfamily B member 7)
- slc39a11 (solute carrier family 39, member 11)
- cnnm4a (cyclin and CBS domain divalent metal cation transport mediator 4a)
- slc24a4b (solute carrier family 24 member 4b)
- trpc4b (transient receptor potential cation channel, subfamily C, member 4b)
- trpc5a (transient receptor potential cation channel, subfamily C, member 5a)
- slc41a1 (solute carrier family 41 member 1)
- trpc6b (transient receptor potential cation channel, subfamily C, member 6b)
- cyb561 (cytochrome b561)
- cnnm2b (cyclin and CBS domain divalent metal cation transport mediator 2b)
- atp6v1h (ATPase H+ transporting V1 subunit H)
- hpxa (hemopexin a)
- cybrd1 (cytochrome b reductase 1)
- si:ch73-173p19.2 (si:ch73-173p19.2)
- slc9a6a (solute carrier family 9 member A6a)
- slc8a3 (solute carrier family 8 member 3)
- trpv6 (transient receptor potential cation channel, subfamily V, member 6)
- stc2b (stanniocalcin 2b)
- atp13a1 (ATPase 13A1)
- tmco1 (transmembrane and coiled-coil domains 1)
- vdra (vitamin D receptor a)
- si:ch211-202p1.5 (si:ch211-202p1.5)
- atp6v0a1a (ATPase H+ transporting V0 subunit a1a)
- slc9a1a (solute carrier family 9 member A1a)
- slc39a14 (solute carrier family 39 member 14)
- calca (calcitonin related polypeptide alpha)
- cnnm4b (cyclin and CBS domain divalent metal cation transport mediator 4b)
- psen1 (presenilin 1)
- htt (huntingtin)
- herpud1 (homocysteine inducible ER protein with ubiquitin like domain 1)
- slc24a3 (solute carrier family 24 member 3)
- slc9a7 (solute carrier family 9 member 7)
- slc4a2a (solute carrier family 4 member 2a)
- fbxl5 (F-box and leucine rich repeat protein 5)
- arl15b (ARF like GTPase 15b)
- cln6a (CLN6 transmembrane ER protein a)
- wfs1a (Wolfram syndrome 1a (wolframin))
- cib2 (calcium and integrin binding family member 2)
- dhrs7cb (dehydrogenase/reductase 7Cb)
- slc39a10 (solute carrier family 39 member 10)
- slc9a2 (solute carrier family 9 member 2)
- gphra (golgi pH regulator A)
- clcc1 (chloride channel CLIC like 1)
- slc24a1 (solute carrier family 24 member 1)
- wwox (WW domain containing oxidoreductase)
- wfs1b (Wolfram syndrome 1b (wolframin))
- slc8a2b (solute carrier family 8 member 2b)
- si:dkey-28b4.8 (si:dkey-28b4.8)
- psen2 (presenilin 2)
- tmem64 (transmembrane protein 64)
- slc24a2b (solute carrier family 24 member 2b)
- mcu (mitochondrial calcium uniporter)
- glrx3 (glutaredoxin 3)
- tcirg1a (T cell immune regulator 1, ATPase H+ transporting V0 subunit a3a)
- ca15b (carbonic anhydrase 15b)
- atp2a1l (ATPase sarcoplasmic/endoplasmic reticulum Ca2+ transporting 1, like)
- gprc6a (G protein-coupled receptor, class C, group 6, member A)
- fyna (FYN proto-oncogene, Src family tyrosine kinase a)
- stim1a (stromal interaction molecule 1a)
- atp6v0a2a (ATPase H+ transporting V0 subunit a2a)
- zng1a (Zn regulated GTPase metalloprotein activator 1A)
- sv2bb (synaptic vesicle glycoprotein 2Bb)
- cyb561a3a (cytochrome b561 family, member A3a)
- kcnh1b (potassium voltage-gated channel subfamily H member 1b)
